Organism: Homo sapiens
Source: Enrichr library GWAS Catalog 2025
Set type: genes mapped to variants associated with a trait
Resource: https://www.ebi.ac.uk/gwas

Genes (9):
- CADPS2 (calcium dependent secretion activator 2)
- FOXP2 (forkhead box P2)
- HTT (huntingtin)
- IL12B (interleukin 12B)
- MCOLN2 (mucolipin TRP cation channel 2)
- MCOLN3 (mucolipin TRP cation channel 3)
- P2RY1 (purinergic receptor P2Y1)
- RAP2B (RAP2B, member of RAS oncogene family)
- UBLCP1 (ubiquitin like domain containing CTD phosphatase 1)

Gene list: SERUM SULFATE LEVEL
